Phenotype: Respiratory failure
Species: Homo sapiens
Database: Human Phenotype Ontology gene annotations
Description: A severe form of respiratory insufficiency characterized by inadequate gas exchange such that the levels of oxygen or carbon dioxide cannot be maintained within normal limits.
Identifier: HP:0002878
Parent terms: is a Respiratory insufficiency

Genes with this phenotype in their diseases (272):
- ABCA3: interstitial lung disease due to ABCA3 deficiency (OMIM:610921); Pediatric acute respiratory distress syndrome (ORPHA:685082, frequent)
- ACTA1: Intermediate nemaline myopathy (ORPHA:171433, frequent); Severe congenital nemaline myopathy (ORPHA:171430, frequent); congenital myopathy 2c, severe infantile, autosomal dominant (OMIM:620278, 1/1); 1 more
- ACVR1: fibrodysplasia ossificans progressiva (OMIM:135100)
- AGTPBP1: Pontocerebellar hypoplasia type 1 (ORPHA:2254, very frequent)
- AHCY: S-adenosylhomocysteine hydrolase deficiency (ORPHA:88618, occasional)
- ALG1: ALG1-CDG (ORPHA:79327, occasional)
- AMT: glycine encephalopathy 2 (OMIM:620398, 14/14)
- ANG: Amyotrophic lateral sclerosis (ORPHA:803, frequent)
- ANXA11: Amyotrophic lateral sclerosis (ORPHA:803, frequent)
- ASAH1: Spinal muscular atrophy-progressive myoclonic epilepsy syndrome (ORPHA:2590, occasional)
- ASCC1: spinal muscular atrophy with congenital bone fractures 2 (OMIM:616867)
- ATAD1: hyperekplexia 4 (OMIM:618011, 2/2)
- ATXN1: Spinocerebellar ataxia type 1 (ORPHA:98755, occasional)
- ATXN2: Amyotrophic lateral sclerosis (ORPHA:803, frequent)
- BCHE: Hereditary butyrylcholinesterase deficiency (ORPHA:132, frequent)
- BICD2: spinal muscular atrophy, lower extremity-predominant, 2b, prenatal onset, autosomal dominant (OMIM:618291, 1/2)
- BLM: Bloom syndrome (ORPHA:125, very rare)
- BOLA3: Multiple mitochondrial dysfunctions syndrome type 2 (ORPHA:401874, frequent); multiple mitochondrial dysfunctions syndrome 2 (OMIM:614299)
- BRWD1 (bromodomain and WD repeat domain containing 1): Primary ciliary dyskinesia (ORPHA:244, very rare)
- BSCL2: Progressive encephalopathy-severe neurodegeneration-lipodystrophy syndrome (ORPHA:363400, occasional)
- CCDC39: Primary ciliary dyskinesia (ORPHA:244, very rare)
- CCDC40: Primary ciliary dyskinesia (ORPHA:244, very rare)
- CCNF: Amyotrophic lateral sclerosis (ORPHA:803, frequent)
- CCNO: Primary ciliary dyskinesia (ORPHA:244, very rare)
- CDC45: Ear-patella-short stature syndrome (ORPHA:2554, frequent)
- CDC6: Ear-patella-short stature syndrome (ORPHA:2554, frequent)
- CDT1: Ear-patella-short stature syndrome (ORPHA:2554, frequent)
- CFAP221 (cilia and flagella associated protein 221): Primary ciliary dyskinesia (ORPHA:244, very rare)
- CFAP298: Primary ciliary dyskinesia (ORPHA:244, very rare)
- CFAP300: Primary ciliary dyskinesia (ORPHA:244, very rare)
- CFAP410: Amyotrophic lateral sclerosis (ORPHA:803, frequent)
- CFAP74: Primary ciliary dyskinesia (ORPHA:244, very rare)
- CHCHD10: Amyotrophic lateral sclerosis (ORPHA:803, frequent)
- CHMP2B (charged multivesicular body protein 2B): Amyotrophic lateral sclerosis (ORPHA:803, frequent)
- CLPB: 3-methylglutaconic aciduria-neonatal cataract-neurologic involvement-congenital neutropenia syndrome (ORPHA:445038, occasional)
- CLXN: Primary ciliary dyskinesia (ORPHA:244, very rare)
- CNTNAP1 (contactin associated protein 1): congenital hypomyelinating neuropathy 3 (OMIM:618186, 1/3)
- COL12A1: Ullrich congenital muscular dystrophy (ORPHA:75840, frequent)
- COL6A1: Ullrich congenital muscular dystrophy (ORPHA:75840, frequent)
- COL6A2: Ullrich congenital muscular dystrophy (ORPHA:75840, frequent); Ullrich congenital muscular dystrophy 1B (OMIM:620727, 1/1)
- COL6A3 (collagen type VI alpha 3 chain): Ullrich congenital muscular dystrophy (ORPHA:75840, frequent)
- COX10: mitochondrial complex IV deficiency, nuclear type 1 (OMIM:220110, 2/2)
- COX15: mitochondrial complex IV deficiency, nuclear type 1 (OMIM:220110, 2/2)
- COX6B1: mitochondrial complex IV deficiency, nuclear type 1 (OMIM:220110, 2/2)
- COX7B: Microphthalmia with linear skin defects syndrome (ORPHA:2556, occasional)
- CPT2: carnitine palmitoyl transferase II deficiency, neonatal form (OMIM:608836)
- CRYAB: fatal infantile hypertonic myofibrillar myopathy (OMIM:613869)
- CSPP1: Joubert syndrome 21 (OMIM:615636, 2/19)
- CTSD: neuronal ceroid lipofuscinosis 10 (OMIM:610127, 1/4)
- DAG1: muscular dystrophy-dystroglycanopathy (congenital with brain and eye anomalies), type A9 (OMIM:616538)
- DAO: Amyotrophic lateral sclerosis (ORPHA:803, frequent)
- DAW1 (dynein assembly factor with WD repeats 1): Primary ciliary dyskinesia (ORPHA:244, very rare)
- DCTN1: Amyotrophic lateral sclerosis (ORPHA:803, frequent)
- DLK1: Kagami-Ogata syndrome due to paternal uniparental disomy of chromosome 14 (ORPHA:96334, frequent); Kagami-Ogata syndrome due to maternal 14q32.2 microdeletion (ORPHA:254528, frequent)
- DMD (dystrophin): Duchenne muscular dystrophy (OMIM:310200)
- DMRT2 (doublesex and mab-3 related transcription factor 2): spondylocostal dysostosis 7 (OMIM:621523, 1/1)
- DNAAF1: Primary ciliary dyskinesia (ORPHA:244, very rare)
- DNAAF11: Primary ciliary dyskinesia (ORPHA:244, very rare)
- DNAAF19: Primary ciliary dyskinesia (ORPHA:244, very rare)
- DNAAF2: Primary ciliary dyskinesia (ORPHA:244, very rare)
- DNAAF3 (dynein axonemal assembly factor 3): Primary ciliary dyskinesia (ORPHA:244, very rare)
- DNAAF4: Primary ciliary dyskinesia (ORPHA:244, very rare)
- DNAAF5: Primary ciliary dyskinesia (ORPHA:244, very rare)
- DNAAF6 (dynein axonemal assembly factor 6): Primary ciliary dyskinesia (ORPHA:244, very rare)
- DNAH1: Primary ciliary dyskinesia (ORPHA:244, very rare)
- DNAH11: Primary ciliary dyskinesia (ORPHA:244, very rare)
- DNAH5: Primary ciliary dyskinesia (ORPHA:244, very rare)
- DNAH7: Primary ciliary dyskinesia (ORPHA:244, very rare)
- DNAH9: Primary ciliary dyskinesia (ORPHA:244, very rare)
- DNAI1: Primary ciliary dyskinesia (ORPHA:244, very rare)
- DNAI2: Primary ciliary dyskinesia (ORPHA:244, very rare)
- DNAJB13: Primary ciliary dyskinesia (ORPHA:244, very rare)
- DNAJB4: congenital myopathy 21 with early respiratory failure (OMIM:620326, 2/4)
- DNAL1: Primary ciliary dyskinesia (ORPHA:244, very rare)
- DNM1L: encephalopathy, lethal, due to defective mitochondrial peroxisomal fission 1 (OMIM:614388, 1/1)
- DRC1: Primary ciliary dyskinesia (ORPHA:244, very rare)
- DRC2: Primary ciliary dyskinesia (ORPHA:244, very rare)
- DRC4: Primary ciliary dyskinesia (ORPHA:244, very rare)
- DSP: Lethal acantholytic erosive disorder (ORPHA:158687, frequent)
- DST: lethal congenital contracture syndrome 12 (OMIM:621511, 1/1)
- DTYMK: neurodegeneration, childhood-onset, with progressive microcephaly (OMIM:619847, 1/2)
- DZIP1L: Autosomal recessive polycystic kidney disease (ORPHA:731, frequent)
- ECHS1: mitochondrial short-chain Enoyl-Coa hydratase 1 deficiency (OMIM:616277, 1/2)
- ERBB3: lethal congenital contracture syndrome 2 (OMIM:607598)
- ERBB4: Amyotrophic lateral sclerosis (ORPHA:803, frequent)
- EXOSC3: Pontocerebellar hypoplasia type 1 (ORPHA:2254, very frequent)
- EXOSC8: Pontocerebellar hypoplasia type 1 (ORPHA:2254, very frequent); pontocerebellar hypoplasia, type 1C (OMIM:616081, 11/11)
- EXOSC9: Pontocerebellar hypoplasia type 1 (ORPHA:2254, very frequent)
- FAM20C: Osteosclerotic bone dysplasia (ORPHA:1832, frequent)
- FARSB: Rajab interstitial lung disease with brain calcifications 1 (OMIM:613658, 1/1)
- FASTKD2: mitochondrial complex IV deficiency, nuclear type 1 (OMIM:220110, 2/2)
- FDXR: multiple mitochondrial dysfunctions syndrome 9B (OMIM:620887, 3/3)
- FGFR3: severe achondroplasia-developmental delay-acanthosis nigricans syndrome (OMIM:616482, 1/4)
- FHL1: myopathy, reducing body, X-linked, early-onset, severe (OMIM:300717, 1/2)
- FIG4: Amyotrophic lateral sclerosis (ORPHA:803, frequent)
- FKRP: muscular dystrophy-dystroglycanopathy type B5 (OMIM:606612, 1/9); Congenital muscular dystrophy with intellectual disability (ORPHA:370968, occasional)
- FLNA (filamin A): otopalatodigital syndrome type 2 (OMIM:304120)
- FOXJ1: Primary ciliary dyskinesia (ORPHA:244, very rare)
- FREM2: Fraser syndrome 2 (OMIM:617666, 1/4)
- FUS: Amyotrophic lateral sclerosis (ORPHA:803, frequent)
- GAA (alpha glucosidase): Glycogen storage disease due to acid maltase deficiency, infantile onset (ORPHA:308552, frequent)
- GALC: Infantile Krabbe disease (ORPHA:206436, occasional)
- GAS2L2: Primary ciliary dyskinesia (ORPHA:244, very rare)
- GATA2: GATA2 deficiency spectrum (ORPHA:228423, very frequent)
- GFRA1: renal hypodysplasia/aplasia 4 (OMIM:619887, 1/1)
- GLE1 (GLE1 RNA export mediator): Amyotrophic lateral sclerosis (ORPHA:803, frequent); lethal arthrogryposis-anterior horn cell disease syndrome (OMIM:611890)
- GLS: developmental and epileptic encephalopathy, 71 (OMIM:618328, 3/4)
- GLT8D1: Amyotrophic lateral sclerosis (ORPHA:803, frequent)
- GMNN: Ear-patella-short stature syndrome (ORPHA:2554, frequent)
- GMPPB: Congenital muscular dystrophy with intellectual disability (ORPHA:370968, occasional)
- GOSR2: muscular dystrophy, congenital, with or without seizures (OMIM:620166, 1/2)
- GTPBP3: Combined oxidative phosphorylation defect type 23 (ORPHA:444013, occasional)
- HACD1: Congenital fiber-type disproportion myopathy (ORPHA:2020, occasional)
- HADHA (hydroxyacyl-CoA dehydrogenase trifunctional multienzyme complex subunit alpha): Mitochondrial trifunctional protein deficiency (ORPHA:746, occasional); mitochondrial trifunctional protein deficiency 1 (OMIM:609015)
- HADHB: Mitochondrial trifunctional protein deficiency (ORPHA:746, occasional)
- HCCS: Microphthalmia with linear skin defects syndrome (ORPHA:2556, occasional)
- HCK: autoinflammation with pulmonary and cutaneous vasculitis (OMIM:620296, 1/1)
- HMOX1 (heme oxygenase 1): Heme oxygenase-1 deficiency (ORPHA:562509, occasional)
- HNRNPA1 (heterogeneous nuclear ribonucleoprotein A1): Amyotrophic lateral sclerosis (ORPHA:803, frequent)
- HRAS: Costello syndrome (OMIM:218040)
- HSPB8: myopathy, myofibrillar, 13, with rimmed vacuoles (OMIM:621078, 1/1)
- HTRA2: 3-methylglutaconic aciduria type 8 (OMIM:617248, 4/5)
- HYDIN: Primary ciliary dyskinesia (ORPHA:244, very rare); primary ciliary dyskinesia 5 (OMIM:608647, 1/1)
- IARS2: Leigh syndrome (ORPHA:506, occasional)
- IBA57: Multiple mitochondrial dysfunctions syndrome type 3 (ORPHA:363424, frequent); multiple mitochondrial dysfunctions syndrome 3 (OMIM:615330)
- IFIH1: immunodeficiency 95 (OMIM:619773, 1/1)
- IFNG: Tuberous sclerosis complex (ORPHA:805, very rare)
- IFT81: short-rib thoracic dysplasia 19 with or without polydactyly (OMIM:617895)
- IGHMBP2: autosomal recessive distal spinal muscular atrophy 1 (OMIM:604320)
- INVS: nephronophthisis 2 (OMIM:602088)
- IRF4: immunodeficiency 131 (OMIM:621097, 1/6)
- ITGA7: Congenital fiber-type disproportion myopathy (ORPHA:2020, occasional)
- JUP: Lethal acantholytic erosive disorder (ORPHA:158687, frequent)
- KARS1: Early-onset progressive leukoencephalopathy-central nervous system calcification-deafness-visual impairment syndrome (ORPHA:3240, occasional)
- KLHL40: Severe congenital nemaline myopathy (ORPHA:171430, frequent); nemaline myopathy 8 (OMIM:615348, 28/29)
- KLHL41: Intermediate nemaline myopathy (ORPHA:171433, frequent); Severe congenital nemaline myopathy (ORPHA:171430, frequent)
- LAMA2: Laminin subunit alpha 2-related congenital muscular dystrophy (ORPHA:258, very frequent)
- LAMA3: Severe generalized junctional epidermolysis bullosa (ORPHA:79404, occasional)
- LAMB3: Severe generalized junctional epidermolysis bullosa (ORPHA:79404, occasional)
- LAMC2 (laminin subunit gamma 2): Severe generalized junctional epidermolysis bullosa (ORPHA:79404, occasional)
- LARGE1: Congenital muscular dystrophy with intellectual disability (ORPHA:370968, occasional)
- LBX1 (ladybird homeobox 1): central hypoventilation syndrome, congenital, 3 (OMIM:619483, 2/2)
- LGI1: developmental and epileptic encephalopathy 121 (OMIM:621475, 3/3)
- LMOD3: Severe congenital nemaline myopathy (ORPHA:171430, frequent)
- LRP12: Amyotrophic lateral sclerosis (ORPHA:803, frequent); amyotrophic lateral sclerosis type 28 (OMIM:620452, 1/10)
- LRPPRC: Congenital lactic acidosis, Saguenay-Lac-Saint-Jean type (ORPHA:70472, occasional)
- LRRC56: Primary ciliary dyskinesia (ORPHA:244, very rare)
- LTBP3: geleophysic dysplasia 3 (OMIM:617809)
- LYRM7: mitochondrial complex III deficiency nuclear type 8 (OMIM:615838, 1/1)
- MAP3K20: Congenital fiber-type disproportion myopathy (ORPHA:2020, occasional)
- MATR3: Amyotrophic lateral sclerosis (ORPHA:803, frequent)
- MCIDAS: Primary ciliary dyskinesia (ORPHA:244, very rare)
- MCM4: primary immunodeficiency with natural-killer cell deficiency and adrenal insufficiency (OMIM:609981, occasional)
- MDGA2 (MAM domain containing glycosylphosphatidylinositol anchor 2): developmental and epileptic encephalopathy 122 (OMIM:621608, 1/1)
- MED11: neurodegeneration with developmental delay, early respiratory failure, myoclonic seizures, and brain abnormalities (OMIM:620327, 6/6)
- MEG3: Kagami-Ogata syndrome due to paternal uniparental disomy of chromosome 14 (ORPHA:96334, frequent); Kagami-Ogata syndrome due to maternal 14q32.2 microdeletion (ORPHA:254528, frequent)
- MEGF10: MEGF10-related myopathy (OMIM:614399, 8/10); congenital myopathy 10B (OMIM:620249, 2/2)
- MGME1: Progressive external ophthalmoplegia-myopathy-emaciation syndrome (ORPHA:352447, frequent)
- MICOS13: combined oxidative phosphorylation deficiency 37 (OMIM:618329, 1/1)
- MT-TN: mitochondrial complex IV deficiency, nuclear type 1 (OMIM:220110, 2/2)
- MT-TS1: mitochondrial complex IV deficiency, nuclear type 1 (OMIM:220110, 2/2)
- MTR: methylcobalamin deficiency type cblG (OMIM:250940, 1/3)
- MTTP: Abetalipoproteinemia (ORPHA:14, very rare)
- MYL1: congenital myopathy with reduced type 2 muscle fibers (OMIM:618414, 2/2)
- MYL2: Congenital fiber-type disproportion myopathy (ORPHA:2020, occasional)
- MYOT: Distal myotilinopathy (ORPHA:98911, occasional)
- NAXE: NAD(P)HX epimerase deficiency (ORPHA:555407, frequent); encephalopathy, progressive, early-onset, with brain edema and/or leukoencephalopathy, 1 (OMIM:617186, 5/5)
- NBN: Nijmegen breakage syndrome (ORPHA:647, occasional)
- NDUFAF2: mitochondrial complex I deficiency, nuclear type 10 (OMIM:618233, 1/1)
- NDUFAF3: mitochondrial complex I deficiency, nuclear type 18 (OMIM:618240, 2/5)
- NDUFB11: Microphthalmia with linear skin defects syndrome (ORPHA:2556, occasional)
- NDUFB8: mitochondrial complex I deficiency, nuclear type 32 (OMIM:618252, 1/2)
- NDUFS4: mitochondrial complex I deficiency, nuclear type 1 (OMIM:252010, 2/2)
- NEB: Intermediate nemaline myopathy (ORPHA:171433, frequent); Severe congenital nemaline myopathy (ORPHA:171430, frequent); arthrogryposis multiplex congenita-6 (OMIM:619334, 5/5)
- NEFH: Amyotrophic lateral sclerosis (ORPHA:803, frequent)
- NEK1: Amyotrophic lateral sclerosis (ORPHA:803, frequent)
- NEK10: Primary ciliary dyskinesia (ORPHA:244, very rare)
- NFS1: combined oxidative phosphorylation deficiency 52 (OMIM:619386, 4/6)
- NFU1: hereditary spastic paraplegia 93 (OMIM:620938, 1/1); Multiple mitochondrial dysfunctions syndrome type 1 (ORPHA:401869, occasional); multiple mitochondrial dysfunctions syndrome 1 (OMIM:605711, 4/4)
- NKX2-1: Brain-lung-thyroid syndrome (ORPHA:209905, very rare)
- NME5 (NME/NM23 family member 5): Primary ciliary dyskinesia (ORPHA:244, very rare)
- NME8: Primary ciliary dyskinesia (ORPHA:244, very rare)
- NPC2: Niemann-Pick disease, type C2 (OMIM:607625)
- NUP188: sandestig-stefanova syndrome (OMIM:618804, 1/2)
- NUTM2B-AS1: Oculopharyngeal Myopathy with Leukoencephalopathy 1 (OMIM:618637, 2/4)
- ODAD1: Primary ciliary dyskinesia (ORPHA:244, very rare)
- ODAD2: Primary ciliary dyskinesia (ORPHA:244, very rare)
- ODAD3 (outer dynein arm docking complex subunit 3): Primary ciliary dyskinesia (ORPHA:244, very rare)
- ODAD4 (outer dynein arm docking complex subunit 4): Primary ciliary dyskinesia (ORPHA:244, very rare)
- OFD1: Primary ciliary dyskinesia (ORPHA:244, very rare)
- OPTN: amyotrophic lateral sclerosis type 12 (OMIM:613435, 3/8); Amyotrophic lateral sclerosis (ORPHA:803, frequent)
- ORC1: Ear-patella-short stature syndrome (ORPHA:2554, frequent)
- ORC4: Ear-patella-short stature syndrome (ORPHA:2554, frequent)
- ORC6: Ear-patella-short stature syndrome (ORPHA:2554, frequent)
- OSTM1 (osteoclastogenesis associated transmembrane protein 1): autosomal recessive osteopetrosis 5 (OMIM:259720)
- PDCD1: autoimmune disease with susceptibility to mycobacterium tuberculosis (OMIM:621004, 1/1)
- PDHA1: pyruvate dehydrogenase E1-alpha deficiency (OMIM:312170, 1/1)
- PEX6: peroxisome biogenesis disorder 4A (Zellweger) (OMIM:614862, 1/1)
- PFN1: Amyotrophic lateral sclerosis (ORPHA:803, frequent)
- PIGA: multiple congenital anomalies-hypotonia-seizures syndrome 2 (OMIM:300868, 1/2)
- PKHD1: Autosomal recessive polycystic kidney disease (ORPHA:731, frequent)
- PLP1: Pelizaeus-Merzbacher disease, connatal form (ORPHA:280210, occasional)
- POMT1: Congenital muscular dystrophy with intellectual disability (ORPHA:370968, occasional)
- POMT2: Congenital muscular dystrophy with intellectual disability (ORPHA:370968, occasional)
- PRPH: Amyotrophic lateral sclerosis (ORPHA:803, frequent)
- PSAP: Krabbe disease due to saposin A deficiency (OMIM:611722, 1/1); Infantile Krabbe disease (ORPHA:206436, occasional)
- PTCD3: combined oxidative phosphorylation deficiency 51 (OMIM:619057, 1/1)
- PTCRA: immunodeficiency 126, susceptibility to (OMIM:620931, 1/1)
- RMND1: combined oxidative phosphorylation defect type 11 (OMIM:614922, 5/5)
- RNF168: RIDDLE syndrome (ORPHA:420741, occasional)
- RNU4ATAC: Microcephalic osteodysplastic primordial dwarfism types I and III (ORPHA:2636, very frequent)
- RNU6ATAC: Mendez-Johnson immunoneurologic syndrome (OMIM:621585, 1/1)
- RPGR: Primary ciliary dyskinesia (ORPHA:244, very rare)
- RSPH1: Primary ciliary dyskinesia (ORPHA:244, very rare)
- RSPH3: Primary ciliary dyskinesia (ORPHA:244, very rare)
- RSPH4A: Primary ciliary dyskinesia (ORPHA:244, very rare)
- RSPH9 (radial spoke head component 9): Primary ciliary dyskinesia (ORPHA:244, very rare)
- RTL1 (retrotransposon Gag like 1): Kagami-Ogata syndrome due to paternal uniparental disomy of chromosome 14 (ORPHA:96334, frequent); Kagami-Ogata syndrome due to maternal 14q32.2 microdeletion (ORPHA:254528, frequent)
- RYR1: Congenital multicore myopathy with external ophthalmoplegia (ORPHA:98905, occasional)
- SARS2: hyperuricemia-pulmonary hypertension-renal failure-alkalosis syndrome (OMIM:613845, 2/3)
- SCO1: mitochondrial complex IV deficiency, nuclear type 1 (OMIM:220110, 2/2)
- SCO2: mitochondrial complex IV deficiency, nuclear type 1 (OMIM:220110, 2/2); cardioencephalomyopathy, fatal infantile, due to cytochrome c oxidase deficiency 1 (OMIM:604377, 10/11)
- SEL1L: neurodevelopmental disorder with hypotonia, poor growth, dysmorphic facies, and agammaglobulinemia (OMIM:621068, 2/2)
- SELENON: Congenital fiber-type disproportion myopathy (ORPHA:2020, occasional)
- SFTPB: surfactant metabolism dysfunction, pulmonary, 1 (OMIM:265120); Pediatric acute respiratory distress syndrome (ORPHA:685082, frequent)
- SFTPC: surfactant metabolism dysfunction, pulmonary, 2 (OMIM:610913, 1/1); Pediatric acute respiratory distress syndrome (ORPHA:685082, frequent)
- SLC25A26: combined oxidative phosphorylation deficiency 28 (OMIM:616794)
- SLC25A46: Pontocerebellar hypoplasia type 1 (ORPHA:2254, very frequent); neuropathy, hereditary motor and sensory, type 6B (OMIM:616505, very rare)
- SLC2A10 (solute carrier family 2 member 10): Arterial tortuosity syndrome (ORPHA:3342, occasional)
- SLC34A2 (solute carrier family 34 member 2): Pulmonary alveolar microlithiasis (ORPHA:60025, very rare)
- SLC6A9: atypical glycine encephalopathy (OMIM:617301)
- SMAD4 (SMAD family member 4): Myhre syndrome (OMIM:139210, occasional)
- SMN1: spinal muscular atrophy, type 1 (OMIM:253300)
- SMPD1: Infantile neurovisceral acid sphingomyelinase deficiency (ORPHA:77292, frequent)
- SOD1: Amyotrophic lateral sclerosis (ORPHA:803, frequent)
- SON: ZTTK syndrome (ORPHA:500150, occasional)
- SPAG1 (sperm associated antigen 1): Primary ciliary dyskinesia (ORPHA:244, very rare)
- SPEF2 (sperm flagellar and cilia associated 2): Primary ciliary dyskinesia (ORPHA:244, very rare)
- SQSTM1: Amyotrophic lateral sclerosis (ORPHA:803, frequent)
- STK36: Primary ciliary dyskinesia (ORPHA:244, very rare)
- SUCLG1: mitochondrial DNA depletion syndrome 9 (OMIM:245400)
- SURF1: mitochondrial complex IV deficiency, nuclear type 1 (OMIM:220110, 2/2)
- TACO1: mitochondrial complex IV deficiency, nuclear type 1 (OMIM:220110, 2/2)
- TAF15: Amyotrophic lateral sclerosis (ORPHA:803, frequent)
- TAMM41: combined oxidative phosphorylation deficiency 56 (OMIM:620139, 1/3)
- TARDBP (TAR DNA binding protein): Amyotrophic lateral sclerosis (ORPHA:803, frequent)
- TBCD: Early-onset progressive diffuse brain atrophy-microcephaly-muscle weakness-optic atrophy syndrome (ORPHA:496641, frequent)
- TBK1: Amyotrophic lateral sclerosis (ORPHA:803, frequent)
- TFG: Hereditary motor and sensory neuropathy, Okinawa type (ORPHA:90117, occasional)
- TMEM63B: developmental and epileptic encephalopathy 118 (OMIM:621250, 1/1)
- TMEM70: TMEM70-related mitochondrial encephalo-cardio-myopathy (ORPHA:1194, frequent)
- TPI1: triosephosphate isomerase deficiency (OMIM:615512, 2/2)
- TPM2: Congenital fiber-type disproportion myopathy (ORPHA:2020, occasional)
- TPM3: Intermediate nemaline myopathy (ORPHA:171433, frequent); Congenital fiber-type disproportion myopathy (ORPHA:2020, occasional)
- TREM2: Amyotrophic lateral sclerosis (ORPHA:803, frequent)
- TRMT10C: combined oxidative phosphorylation defect type 30 (OMIM:616974, 2/2)
- TRPV4: Charcot-Marie-Tooth disease axonal type 2C (OMIM:606071); metatropic dysplasia (OMIM:156530)
- TSC1: Tuberous sclerosis complex (ORPHA:805, very rare)
- TSC2 (TSC complex subunit 2): Tuberous sclerosis complex (ORPHA:805, very rare)
- TSEN54: pontocerebellar hypoplasia type 4 (OMIM:225753, 1/1)
- TSFM: fatal mitochondrial disease due to combined oxidative phosphorylation defect type 3 (OMIM:610505, 1/2)
- TTC12: Primary ciliary dyskinesia (ORPHA:244, very rare)
- TTN: Tibial muscular dystrophy (ORPHA:609); myopathy, myofibrillar, 9, with early respiratory failure (OMIM:603689)
- TUFM: combined oxidative phosphorylation defect type 4 (OMIM:610678)
- UBE3B (ubiquitin protein ligase E3B): Oculocerebrofacial syndrome, Kaufman type (ORPHA:2707, very frequent)
- UBQLN2: Amyotrophic lateral sclerosis (ORPHA:803, frequent)
- UNC13A: Amyotrophic lateral sclerosis (ORPHA:803, frequent); neurodevelopmental disorder with hypotonia, epilepsy, and absent speech (OMIM:621455, 2/2)
- VAPB: Amyotrophic lateral sclerosis (ORPHA:803, frequent)
- VCP: Amyotrophic lateral sclerosis (ORPHA:803, frequent); frontotemporal dementia and/or amyotrophic lateral sclerosis 6 (OMIM:613954)
- VRK1 (VRK serine/threonine kinase 1): Pontocerebellar hypoplasia type 1 (ORPHA:2254, very frequent)
- ZFPM2: diaphragmatic hernia 3 (OMIM:610187, 2/3)
- ZMYND10: Primary ciliary dyskinesia (ORPHA:244, very rare)

Genes in whose patients this phenotype was looked for and not seen (1):
- SCO2 : myopia 6 (OMIM:608908, 0/6)
